Organism: Homo sapiens
Source: Enrichr library Jensen DISEASES
Set type: genes associated with a disease
Resource: http://diseases.jensenlab.org/

Genes (11):
ABCA3, ABCG1, ADGRF5, CSF2RA, CSF2RB, GATA2, MUC1, SFTPA2, SFTPB, SFTPD, SLC7A7

Gene set: Pulmonary alveolar proteinosis
